Organism: Homo sapiens
Source: Gene Ontology annotations
Aspect: molecular function
Evidence codes: IDA direct assay; IEA electronic annotation; IMP mutant phenotype; IPI physical interaction; ISS sequence or structural similarity

Genes annotated directly (7):
- PIK3IP1 (phosphoinositide-3-kinase interacting protein 1): enables, IPI with PIK3CA PMID:17475214; ISS; IEA
- ATG14 (autophagy related 14): enables, IDA PMID:21062745
- WDR81 (WD repeat domain 81): enables, IMP PMID:26783301
- WASHC1 (WASH complex subunit 1): enables, ISS
- WDR91 (WD repeat domain 91): enables, IMP PMID:26783301; IEA
- RUBCN (rubicon autophagy regulator): enables, IDA PMID:21062745
- TRIM27 (tripartite motif containing 27): enables, IDA (has input PIK3C2B) PMID:22128329

GO term: phosphatidylinositol 3-kinase inhibitor activity
Binds to and decreases the activity of a phosphatidylinositol 3-kinase (PI3K).
Identifier: GO:0141039
Parent terms: is a phosphatidylinositol 3-kinase regulator activity
